Organism: Homo sapiens
Source: Harmonizome dataset GO Biological Process Annotations 2015
Set type: biological process

Genes (26):
AADAC, ABHD5, ACSL6, APOA1, APOA5, APOC2, APOC3, ATG14, C3, CNEP1R1, CTDNEP1, FBXW7, FITM2, GPLD1, LDLR, LMF1, NR1H2, NR1H3, PIK3CG, PLIN5, PNPLA2, SCARB1, SERPINA12, SREBF1, TCF7L2,
THRSP

Gene set: regulation of triglyceride metabolic process
Any process that modulates the frequency, rate or extent of the chemical reactions and pathways involving triglyceride, any triester of glycerol. (Gene Ontology, GO_0090207)
Link: http://amigo.geneontology.org/amigo/term/GO:0090207
